Organism: Schizosaccharomyces pombe
Source: PomBase single-locus phenotype annotations

Genes whose perturbation gives this phenotype (3):
- cgr1 (CGR1 family ribosome biogenesis protein): cgr1delta (deletion, Other) PMID:40185772
- mamRNA: mamRNA-5'+3'SSmut (nucleotide_mutation, Overexpression, Other) PMID:40185772
- snR107: snR107-ASE2mut (nucleotide_mutation, Not assayed or wild type, Other) PMID:40185772; snR107-kloopmut (nucleotide_mutation, Not assayed or wild type, Other) PMID:40185772; snR107delta (deletion, Other) PMID:40185772

Phenotype: abnormal cytosolic ribosomal large subunit assembly
A cell phenotype observed in the vegetative growth phase of the life cycle in which assembly of the cytosolic ribosomal large subunit is abnormal.
Identifier: FYPO:0008435
Parent terms: is a abnormal ribosome biogenesis
